Negative Regulation of Proteolysis (GO:0045861)
Homo sapiens, Enrichr library GO Biological Process 2026

Set type: genes annotated to a Gene Ontology biological process
Resource: http://www.geneontology.org/

Genes (41):
- ACP4 (acid phosphatase 4)
- AKT1 (AKT serine/threonine kinase 1)
- BAG6 (BAG cochaperone 6)
- CDK5 (cyclin dependent kinase 5)
- CHAC1 (ChaC glutathione specific gamma-glutamylcyclotransferase 1)
- CLN3 (CLN3 lysosomal/endosomal transmembrane protein, battenin)
- CLN8 (CLN8 transmembrane ER and ERGIC protein)
- CST3 (cystatin C)
- CST4 (cystatin S)
- CSTA (cystatin A)
- CSTB (cystatin B)
- DNAJC1 (DnaJ heat shock protein family (Hsp40) member C1)
- ECM1 (extracellular matrix protein 1)
- EPPIN (epididymal peptidase inhibitor)
- F2 (coagulation factor II, thrombin)
- GAS1 (growth arrest specific 1)
- HDAC6 (histone deacetylase 6)
- IL10 (interleukin 10)
- KNG1 (kininogen 1)
- LRRK2 (leucine rich repeat kinase 2)
- MAGEA3 (MAGE family member A3)
- NLRP7 (NLR family pyrin domain containing 7)
- PLAT (plasminogen activator, tissue type)
- PRNP (prion protein (Kanno blood group))
- PTPN3 (protein tyrosine phosphatase non-receptor type 3)
- ROCK1 (Rho associated coiled-coil containing protein kinase 1)
- SERPINE1 (serpin family E member 1)
- SERPINE2 (serpin family E member 2)
- SNX12 (sorting nexin 12)
- SPINK14 (serine peptidase inhibitor Kazal type 14 (putative))
- SPINK6 (serine peptidase inhibitor Kazal type 6)
- SPINK7 (serine peptidase inhibitor Kazal type 7)
- SPINK9 (serine peptidase inhibitor Kazal type 9)
- TIMP1 (TIMP metallopeptidase inhibitor 1)
- TIMP2 (TIMP metallopeptidase inhibitor 2)
- TIMP3 (TIMP metallopeptidase inhibitor 3)
- TIMP4 (TIMP metallopeptidase inhibitor 4)
- TM4SF20 (transmembrane 4 L six family member 20)
- UBXN2A (UBX domain protein 2A)
- USP17L2 (ubiquitin specific peptidase 17 like family member 2)
- VTN (vitronectin)
